# TG(15:0/18:4(6Z,9Z,12Z,15Z)/20:5(5Z,8Z,11Z,14Z,17Z))

Organism: Homo sapiens
Source: Harmonizome dataset HMDB Metabolites of Enzymes
Set type: metabolite
Association: protein-metabolite associations by manual literature curation
Measurement: association by literature curation

Genes (34):
- LIPC (lipase C, hepatic type)
- APOE (apolipoprotein E)
- CES1 (carboxylesterase 1)
- LPL (lipoprotein lipase)
- LIPE (lipase E, hormone sensitive type)
- CPT2 (carnitine palmitoyltransferase 2)
- P4HB (prolyl 4-hydroxylase subunit beta)
- CETP (cholesteryl ester transfer protein)
- APOA5 (apolipoprotein A5)
- PNLIP (pancreatic lipase)
- APOB (apolipoprotein B)
- CPT1A (carnitine palmitoyltransferase 1A)
- MOGAT2 (monoacylglycerol O-acyltransferase 2)
- PNLIPRP2 (pancreatic lipase related protein 2 (gene/pseudogene))
- MOGAT3 (monoacylglycerol O-acyltransferase 3)
- PNLIPRP1 (pancreatic lipase related protein 1)
- CD36 (CD36 molecule (CD36 blood group))
- DGAT2 (diacylglycerol O-acyltransferase 2)
- APOA4 (apolipoprotein A4)
- MOGAT1 (monoacylglycerol O-acyltransferase 1)
- LIPG (lipase G, endothelial type)
- DGAT1 (diacylglycerol O-acyltransferase 1)
- PNPLA3 (patatin like domain 3, 1-acylglycerol-3-phosphate O-acyltransferase)
- CPT1B (carnitine palmitoyltransferase 1B)
- MGLL (monoglyceride lipase)
- PLB1 (phospholipase B1)
- CEL (carboxyl ester lipase)
- MTTP (microsomal triglyceride transfer protein)
- APOC3 (apolipoprotein C3)
- SLC27A1 (solute carrier family 27 member 1)
- LIPA (lipase A, lysosomal acid type)
- LIPF (lipase F, gastric type)
- APOA1 (apolipoprotein A1)
- PNPLA4 (patatin like domain 4, phospholipase and triacylglycerol lipase)

Link: http://www.hmdb.ca/metabolites/HMDB43681
